Organism: Homo sapiens
Source: GenCC gene-disease validity submissions

Genes (1):
- EIF2AK4 (eukaryotic translation initiation factor 2 alpha kinase 4): definitive (autosomal recessive, ClinGen) PMID:24135949 PMID:24292273

Disease: pulmonary veno-occlusive disease and/or pulmonary capillary haemangiomatosis
Identifier: MONDO:0018554
